Organism: Mus musculus
Source: Gene Ontology annotations
Aspect: biological process
Evidence codes: IBA biological aspect of ancestor; IEA electronic annotation; IMP mutant phenotype

Genes annotated directly (3):
- Cntnap1 (contactin associated protein-like 1): involved in, IMP PMID:28370195; IEA
- Cntnap2 (contactin associated protein-like 2): involved in, IMP PMID:28370195; IEA
- Tmem108 (transmembrane protein 108): involved in, IMP PMID:28096412; IBA

Further genes annotated to more specific terms (43):
Adgrl3 Arf6 C1ql2 C1ql3 Cadm1 Cit Csmd2 Ctnnd2 Dgkz Dlg1 Dlg2 Dlg3 Dlg4 Dlgap1 Git1 Hspa8 Itgb1 Itgb3 Lrrc4 Magi2 Mpp2 Nlgn1 Nlgn2 Nptx1 Nrxn1
Nrxn2 Nrxn3 Ntrk3 Ophn1 Ppfia2 Prickle1 Prickle2 Psd Pten Rapsn Reln Shank1 Shank2 Shank3 Slitrk3 Syngap1 Tanc2 Zdhhc12

GO term: postsynaptic density organization
A process that results in the assembly, arrangement of constituent parts, or disassembly of a postsynaptic density, a region that lies adjacent to the cytoplasmic face of the postsynaptic membrane at excitatory synapse.
Identifier: GO:0097106
Synonyms: post synaptic density organization; post-synaptic density organization; postsynaptic density organisation; PSD organization
Parent terms: is a postsynaptic specialization organization
Child terms with annotated genes: postsynaptic density assembly (14); postsynaptic density protein 95 clustering (7); maintenance of postsynaptic specialization structure (28)
